# PMC8550960-41375 2021 1199 MOESM4 ESM.xlsx-Supp T3-Supplemental Table 3 Presence Of Commonly Tested Antigens Among Patients With B-ALL And ZNF384 Rearrangements Stratified By Partner Genes ZNF384

Organism: Homo sapiens
Source: Enrichr library Rummagene transcription factors
Set type: gene sets mined from supplementary tables of open-access papers
Resource: https://rummagene.com/

Genes (22):
ANPEP, CD19, CD2, CD22, CD33, CD34, CD5, CD7, CEACAM1, CEACAM5, CEACAM6, CEACAM7, MME, PSG1, PSG3, PSG4, PSG6, PSG7, PSG8, PSG9, PTPRC, SIGLEC6

Study: PMC8550960
